maintenance of nucleus location
Rattus norvegicus, Gene Ontology annotations

Any process in which the nucleus is maintained in a specific location within a cell and prevented from moving elsewhere.

Identifier: GO:0051658
Synonyms: maintenance of cell nucleus location
Parent terms: is a nucleus localization; is a maintenance of organelle location
Aspect: biological process
Evidence codes: ISO sequence orthology

Genes annotated directly (1):
- Sirt1 (sirtuin 1): involved in, ISO
